Organism: Homo sapiens
Source: Enrichr library Rare Diseases AutoRIF Gene Lists
Set type: genes associated with a disease
Resource: https://amp.pharm.mssm.edu/geneshot/

Genes (10):
EFS, VCAN, COL2A1, ERG, FRY, COL11A2, COL11A1, NR2E3, KCNJ13, EDIL3

Set: Wagner syndrome
